# adult Tachykinin neuron of the central nervous system

Organism: Drosophila melanogaster
Source: Alliance of Genome Resources curated wild-type expression

An adult neuron that expresses Tachykinin (FBgn0037976) and that is located in the central nervous system (Winther et al., 2003).

Genes expressed here (1):
- Tk (Tachykinin): (adult stage, in situ reporter) PMID:33273704

Identifier: FBbt:00110061
Parent terms: is a adult neurosecretory neuron; is a adult peptidergic neuron; is a adult CNS neuron; is a tachykinin neuron; part of adult central nervous system
Child terms with annotated genes: adult protocerebral LPP1 Tachykinin neuron (1); adult protocerebral SMP Tachykinin neuron (1)
